Transcription factor: TFAP2B (transcription factor AP-2 beta)
Species: Homo sapiens
Database: ChEA3, Enrichr query co-occurrence library
Content: the 300 genes that most often appear with the factor in gene lists submitted for enrichment analysis

Co-occurring genes (297):
TFAP2A, GATA3, SLC6A2, EBF1, IGFBP5, PTP4A3, NR2F1, SOX9, MEIS2, ZIC1, DLEC1, IRX2, NTRK2, EGR1, MRTFA, IRX1, FOXC1, OSER1, AURKB, MAFB, BHLHE40, NR2F2, DACH1, TWIST1, LPAR1,
IRX3, PAX3, SFRP1, SOX11, TFAP2C, CDH19, TINAGL1, TNC, TBX3, ESRRG, CXCL10, LRIG1, IRX5, MEIS1, PAX6, LEF1, ERBB4, EGR2, MSX2, NFIB, EBF2, FOS, ZFHX4, ID4, LHX2,
PCDHB16, NFIA, LPL, NR4A2, EBF3, EMX2, LHX9, ISL1, EYA4, TOX3, SOX2, PRRX1, GFRA1, KIT, CDH11, ZBTB16, DCN, PCDH7, PTN, BCL11A, TBX15, WNT5A, SULF1, PITX2, ZIC4,
PROX1, EN1, LOXL2, PXDN, RORA, LMX1B, DDR2, NCOA3, SLIT2, SEMA3C, DPYSL2, DLX5, FOXA1, CXXC1, MECOM, PDGFRA, TIMP3, EDNRB, NPRL3, FRZB, SHOX2, THBS1, CADPS2, FABP7, ASCL1,
NPPC, FST, POU4F1, PAX2, CYP26B1, SOX5, EPHA3, ETV1, GBX2, CXCL12, SEMA6A, COL3A1, IGF1, NRN1, CYP1B1, SOX6, TGFBI, NEUROD1, INSM1, MGP, BDNF, OTX2, CPA4, SFRP2, MSX1,
DLK1, FGFR1, PROM1, TAC1, RBFOX1, PTGS2, AKR1B1, ADRA2A, EYA2, COL1A2, CELSR1, PLXNA2, FGFR2, EFNB2, ZFHX3, ESR1, POU3F2, CRABP1, DUSP6, GLI3, EGR3, POU3F3, COL4A2, IGFBP3, ROBO2,
CHD6, KLF4, MAF, CCN1, PCDH8, TCF7L2, CCND1, COL2A1, POLR2D, SATB2, GLI2, GRIA2, IGF2, GLIS3, LRATD1, ONECUT2, CRABP2, PENK, DDX11, DLX2, ENPP2, EYA1, EN2, LHX1, PLPPR3,
GRIK5, BCL11B, SLITRK6, TGFB2, DKK2, RARB, EPCAM, FOSB, LGR5, FN1, CUX2, CXCL14, ALCAM, KCNMA1, CYP21A2, PAX7, MLF2, HEY1, ANK1, PRDM1, DKK1, EPHA7, ID2, CXCR4, CLSTN2,
STMN2, CACNA1A, SOSTDC1, EPAS1, DLX1, NRG1, ALDH1A2, LGALS12, TENM2, ROBO1, KIF26B, TBX2, SIX1, ATF3, GREM1, RELN, CRYAB, PITX1, ETV5, PAPPA, EFNA5, SIX3, FMO4, POSTN, PPARGC1A,
DUSP4, RUNX1T1, KCNJ2, CCN2, NELL2, EPHA4, ZEB2, FBN2, BMP2, CADM1, BMP7, FOSL2, SGK1, SMOC1, ZIC2, IGFBP2, NHLH2, MYCN, COL14A1, COL12A1, HHAT, LRP2, FZD9, SIM1, MME,
EFNA2, ANO1, FOXG1, ACTA2, ID3, HOOK2, EGFR, NEFM, COL4A1, GJA1, PAX9, DCC, CELF4, COL5A1, DSP, VCAN, NGFR, CCND2, EDIL3, HAPLN1, NCKAP5, CSMD1, HEY2, HOOK1, COL1A1,
JUN, PTPRU, TENM4, NFIX, NTM, KLF5, AFF3, GAD1, ADAM12, CDKN1C, HAND2, AKAP12, FLRT2, ALDH1A3, WT1, WNT4, MITF, FGF9, GATA6, MEOX2, NRCAM, IRS1
